Organism: Canis lupus familiaris
Source: Gene Ontology annotations
Aspect: biological process
Evidence codes: IEA electronic annotation

Genes annotated directly (1):
- NKX3-1 (NK3 homeobox 1): involved in, IEA

Further genes annotated to more specific terms (3):
CRIP1, PSAP, SOX9

GO term: prostate gland development
The process whose specific outcome is the progression of the prostate gland over time, from its formation to the mature structure. The prostate gland is a partly muscular, partly glandular body that is situated near the base of the mammalian male urethra and secretes an alkaline viscid fluid which is a major constituent of the ejaculatory fluid.
Identifier: GO:0030850
Synonyms: prostate development
Parent terms: is a reproductive structure development; is a gland development; part of urogenital system development
Child terms with annotated genes: prostate gland morphogenesis (2); prostate gland growth (2); epithelial cell differentiation involved in prostate gland development (1); epithelial cell proliferation involved in prostate gland development (1)
